Organism: Mus musculus
Source: Rat Genome Database disease ontology annotations
Evidence codes: IAGP association of genotype and phenotype; ISO sequence orthology

Genes annotated directly (1):
- Chkb (choline kinase beta): IAGP from MouseDO; ISO from CTD; ISO from OMIM; 1 more

Disease: megaconial type congenital muscular dystrophy
A congenital muscular dystrophy characterized by autosomal recessive inheritance of early-onset muscle wasting and intellectual disability with enlarged mitochondria that are more prevalent towards the periphery of the fibers that has material basis in homozygous or compound heterozygous mutation in the CHKB gene on chromosome 22q13.
Identifier: DOID:0110632
Synonyms: congenital megaconial myopathy; congenital muscular dystrophy due to phosphatidylcholine biosynthesis defect; congenital muscular dystrophy with mitochondrial structural abnormalities; MDCMC; megaconial congenital muscular dystrophy
Parent terms: is a congenital muscular dystrophy; is a autosomal recessive disease
